# regulation of synapse maturation

Organism: Bos taurus
Source: Gene Ontology annotations
Aspect: biological process
Evidence codes: IEA electronic annotation

Any process that modulates the extent of synapse maturation, the process that organizes a synapse so that it attains its fully functional state.

Genes annotated directly: involved in, IEA (13):
ADGRB3, AGO2, C1QL2, CNTNAP1, DLGAP4, FGF22, FGF7, NEFL, NRN1, RELN, ROCK1, SEMA7A, YWHAZ

Further genes annotated to more specific terms (6):
- DAB2IP (DAB2 interacting protein)
- ARHGEF15 (Rho guanine nucleotide exchange factor 15)
- NEUROD2 (neuronal differentiation 2)
- ANAPC2 (anaphase promoting complex subunit 2)
- CDC20 (cell division cycle 20)
- CAMK2B (calcium/calmodulin dependent protein kinase II beta)

Identifier: GO:0090128
Parent terms: is a regulation of developmental process; is a regulation of synapse organization
Regulates: regulates synapse maturation
Child terms with annotated genes: positive regulation of synapse maturation (6); negative regulation of synapse maturation (2)
